Organism: Nakaseomyces glabratus CBS 138
Source: Gene Ontology annotations
Aspect: biological process
Evidence codes: IEA electronic annotation

Genes annotated directly (3):
- TUB2 (beta-tubulin): acts upstream of or within, IEA
- CAGL0K08954g: acts upstream of or within, IEA
- CAGL0G07359g: acts upstream of or within, IEA

GO term: mitotic spindle pole body duplication
Any spindle pole body duplication that is involved in the mitotic cell cycle.
Identifier: GO:1903087
Synonyms: spindle pole body assembly involved in mitotic cell cycle; spindle pole body biogenesis involved in mitotic cell cycle; spindle pole body biosynthesis involved in mitotic cell cycle; spindle pole body duplication associated with nuclear envelope involved in mitotic cell cycle; spindle pole body duplication in cytoplasm involved in mitotic cell cycle; spindle pole body duplication involved in mitotic cell cycle
Parent terms: is a spindle pole body duplication; is a mitotic cell cycle process
